Organism: Saccharomyces cerevisiae S288C
Source: Saccharomyces Genome Database phenotype annotations

Genes whose perturbation gives this phenotype (1):
- HSP12 (lipid-binding protein HSP12): null, classical genetics, multiple daughter cells remain associated with the mother cell PMID:18026214

Phenotype: cellular morphology: abnormal (Congo Red)
Parent terms: is a cellular morphology: abnormal
